microRNA set: DNA topoisomerase type II (double strand cut, ATP-hydrolyzing) complex (GO:0009330)
Species: Mus musculus
Database: miEAA, GO Annotations indirect mature

microRNAs (2):
- mmu-miR-743a-3p
- mmu-miR-743b-3p
